Disease: intestinal cancer
Species: Mus musculus
Database: Alliance of Genome Resources disease annotations
Description: A gastrointestinal system cancer that is located in the intestine.
Identifier: DOID:10155
Synonyms: intestinal cancers; intestines cancer; malignant intestinal tumors; malignant neoplasm of intestine
Parent terms: is a gastrointestinal system cancer; is a Intestinal Neoplasms
Child terms with annotated genes: small intestine cancer (15); large intestine cancer (513)
Further genes annotated only to more specific terms: 493
Evidence codes: IEA electronic annotation

Associated genes (53):
- Apc (APC, WNT signaling pathway regulator): implicated via orthology, IEA based on Apc (Dme), Apc2 (Dme)
- Apc2 (APC regulator of WNT signaling pathway 2): implicated via orthology, IEA based on Apc (Dme), Apc2 (Dme)
- Blk (Blk proto-oncogene, Src family tyrosine kinase): implicated via orthology, IEA based on Src42A (Dme)
- Egfr (epidermal growth factor receptor): implicated via orthology, IEA based on Egfr (Dme)
- Emc1 (ER membrane protein complex subunit 1): implicated via orthology, IEA based on EMC1 (Dme)
- Emc3 (ER membrane protein complex subunit 3): implicated via orthology, IEA based on EMC3 (Dme)
- Erbb2 (erb-b2 receptor tyrosine kinase 2): implicated via orthology, IEA based on Egfr (Dme)
- Erbb3 (erb-b2 receptor tyrosine kinase 3): implicated via orthology, IEA based on Egfr (Dme)
- Erbb4 (erb-b2 receptor tyrosine kinase 4): implicated via orthology, IEA based on Egfr (Dme)
- Fgr (FGR proto-oncogene, Src family tyrosine kinase): implicated via orthology, IEA based on Src42A (Dme)
- Frk (fyn-related kinase): implicated via orthology, IEA based on Src42A (Dme)
- Fyn (Fyn proto-oncogene, Src family tyrosine kinase): implicated via orthology, IEA based on Src42A (Dme)
- Hck (Hck proto-oncogene, Src family tyrosine kinase): implicated via orthology, IEA based on Src42A (Dme)
- Hras (Hras proto-oncogene, GTPase): implicated via orthology, IEA based on Ras85D (Dme)
- Itgb1 (integrin beta 1 (fibronectin receptor beta)): implicated via orthology, IEA based on mys (Dme)
- Itgb2 (integrin beta 2): implicated via orthology, IEA based on mys (Dme)
- Itgb2l (integrin beta 2-like): implicated via orthology, IEA based on mys (Dme)
- Itgb3 (integrin beta 3): implicated via orthology, IEA based on mys (Dme)
- Itgb5 (integrin beta 5): implicated via orthology, IEA based on mys (Dme)
- Itgb6 (integrin beta 6): implicated via orthology, IEA based on mys (Dme)
- Itgb7 (integrin beta 7): implicated via orthology, IEA based on mys (Dme)
- Kras (Kras proto-oncogene, GTPase): implicated via orthology, IEA based on Ras85D (Dme)
- Lck (lck proto-oncogene, Src family tyrosine kinase): implicated via orthology, IEA based on Src42A (Dme), Src64B (Dme)
- Lyn (Lyn proto-oncogene, Src family tyrosine kinase): implicated via orthology, IEA based on Src42A (Dme)
- Mpc1 (mitochondrial pyruvate carrier 1): implicated via orthology, IEA based on Mpc1 (Dme)
- Mpc2 (mitochondrial pyruvate carrier 2): implicated via orthology, IEA based on Mpc2a (Dme)
- Mre11a (MRE11A homolog A, double strand break repair nuclease): implicated via orthology, IEA based on MRE11 (Sce)
- Neurl1a (neuralized E3 ubiquitin protein ligase 1A): implicated via orthology, IEA based on neur (Dme)
- Neurl1b (neuralized E3 ubiquitin protein ligase 1B): implicated via orthology, IEA based on neur (Dme)
- Neurl3 (neuralized E3 ubiquitin protein ligase 3): implicated via orthology, IEA based on neur (Dme)
- Notch1 (notch 1): implicated via orthology, IEA based on N (Dme)
- Notch2 (notch 2): implicated via orthology, IEA based on N (Dme)
- Notch3 (notch 3): implicated via orthology, IEA based on N (Dme)
- Nras (Nras proto-oncogene, GTPase): implicated via orthology, IEA based on Ras85D (Dme)
- Pten (phosphatase and tensin homolog): implicated via orthology, IEA based on Pten (Dme)
- Ptk6 (PTK6 protein tyrosine kinase 6): implicated via orthology, IEA based on Src42A (Dme)
- Ptpn1 (protein tyrosine phosphatase, non-receptor type 1): implicated via orthology, IEA based on Ptp61F (Dme)
- Ptpn2 (protein tyrosine phosphatase, non-receptor type 2): implicated via orthology, IEA based on Ptp61F (Dme)
- Rab11a (RAB11A, member RAS oncogene family): implicated via orthology, IEA based on Rab11 (Dme)
- Rab11b (RAB11B, member RAS oncogene family): implicated via orthology, IEA based on Rab11 (Dme)
- Smad1 (SMAD family member 1): implicated via orthology, IEA based on Mad (Dme)
- Smad4 (SMAD family member 4): implicated via orthology, IEA based on Med (Dme)
- Smad5 (SMAD family member 5): implicated via orthology, IEA based on Mad (Dme)
- Smad9 (SMAD family member 9): implicated via orthology, IEA based on Mad (Dme)
- Sox14 (SRY (sex determining region Y)-box 14): implicated via orthology, IEA based on Sox21a (Dme)
- Sox21 (SRY (sex determining region Y)-box 21): implicated via orthology, IEA based on Sox21a (Dme)
- Src (src proto-oncogene, non-receptor tyrosine kinase): implicated via orthology, IEA based on Src42A (Dme)
- Trp53 (transformation related protein 53): implicated via orthology, IEA based on p53 (Dme)
- Trp63 (transformation related protein 63): implicated via orthology, IEA based on p53 (Dme)
- Trp73 (transformation related protein 73): implicated via orthology, IEA based on p53 (Dme)
- Wwtr1 (WW domain containing transcription regulator 1): implicated via orthology, IEA based on yki (Dme)
- Yap1 (yes-associated protein 1): implicated via orthology, IEA based on yki (Dme)
- Yes1 (YES proto-oncogene 1, Src family tyrosine kinase): implicated via orthology, IEA based on Src42A (Dme)
